GO term: pulmonary valve development
Species: Canis lupus familiaris
Database: Gene Ontology annotations
Description: The progression of the pulmonary valve over time, from its formation to the mature structure.
Identifier: GO:0003177
Parent terms: is a semi-lunar valve development
Child terms with annotated genes: pulmonary valve morphogenesis (13)
Aspect: biological process
Evidence codes: IEA electronic annotation

Genes annotated directly (2):
- TNFRSF1B (TNF receptor superfamily member 1B): involved in, IEA
- BMPR2 (bone morphogenetic protein receptor type 2): involved in, IEA

Further genes annotated to more specific terms (13):
- ADAMTS19 (ADAM metallopeptidase with thrombospondin type 1 motif 19)
- ADAMTS5 (ADAM metallopeptidase with thrombospondin type 1 motif 5)
- BMP4 (bone morphogenetic protein 4)
- GJA5 (gap junction protein alpha 5)
- HEY2 (hes related family bHLH transcription factor with YRPW motif 2)
- HEYL (hes related family bHLH transcription factor with YRPW motif like)
- JAG1 (jagged canonical Notch ligand 1)
- NOTCH1 (notch receptor 1)
- NOTCH2 (notch receptor 2)
- SMAD6 (SMAD family member 6)
- STRA6 (signaling receptor and transporter of retinol STRA6)
- TBX20 (T-box transcription factor 20)
- TGFB2 (transforming growth factor beta 2)
